Set: Generalized Hyperpigmentation
Species: Homo sapiens
Database: Harmonizome dataset DisGeNET Gene-Phenotype Associations
Link: https://www.disgenet.org/browser/0/1/0/C4024878
Set type: phenotype
Association: gene-phenotype associations curated from genetic association studies
Measurement: genetic association by data aggregation from genome-wide association and other genetic association studies

Genes (42):
- ACD (ACD shelterin complex subunit and telomerase recruitment factor)
- ALDH3A2 (aldehyde dehydrogenase 3 family member A2)
- POR (cytochrome p450 oxidoreductase)
- TXNRD2 (thioredoxin reductase 2)
- TRAPPC11 (trafficking protein particle complex subunit 11)
- DKC1 (dyskerin pseudouridine synthase 1)
- STAR (steroidogenic acute regulatory protein)
- LYST (lysosomal trafficking regulator)
- USP8 (ubiquitin specific peptidase 8)
- GNAS (GNAS complex locus)
- PTEN (phosphatase and tensin homolog)
- GPR101 (G protein-coupled receptor 101)
- GMPPA (GDP-mannose pyrophosphorylase A)
- INSR (insulin receptor)
- ATP6V1B2 (ATPase H+ transporting V1 subunit B2)
- KCNH1 (potassium voltage-gated channel subfamily H member 1)
- MC2R (melanocortin 2 receptor)
- AIP (AHR interacting HSP90 co-chaperone)
- PAX6 (paired box 6)
- CDH23 (cadherin related 23)
- BRAF (B-Raf proto-oncogene, serine/threonine kinase)
- RTEL1 (regulator of telomere elongation helicase 1)
- MYO5A (myosin VA)
- SLC40A1 (solute carrier family 40 member 1)
- NNT (nicotinamide nucleotide transhydrogenase)
- TINF2 (TERF1 interacting nuclear factor 2)
- CYP17A1 (cytochrome P450 family 17 subfamily A member 1)
- HJV (hemojuvelin BMP co-receptor)
- AKT1 (AKT serine/threonine kinase 1)
- GJB6 (gap junction protein beta 6)
- HAMP (hepcidin antimicrobial peptide)
- CYP11B1 (cytochrome P450 family 11 subfamily B member 1)
- MAP2K1 (mitogen-activated protein kinase kinase 1)
- TERT (telomerase reverse transcriptase)
- PARN (poly(A)-specific ribonuclease)
- HSD3B2 (hydroxy-delta-5-steroid dehydrogenase, 3 beta- and steroid delta-isomerase 2)
- HRAS (HRas proto-oncogene, GTPase)
- MRAP (melanocortin 2 receptor accessory protein)
- MAP2K2 (mitogen-activated protein kinase kinase 2)
- KRAS (KRas proto-oncogene, GTPase)
- AAAS (aladin WD repeat nucleoporin)
- TP63 (tumor protein p63)
